Disease: pontocerebellar hypoplasia type 10
Species: Rattus norvegicus
Database: Alliance of Genome Resources disease annotations
Description: A pontocerebellar hypoplasia that is characterized by severe developmental delays, progressive microcephaly, spasticity and seizure, has material basis in autosomal recessive inheritance of mutation in the CLP1 gene.
Identifier: DOID:0060279
Synonyms: PCH10
Parent terms: is a pontocerebellar hypoplasia
Evidence codes: IEA electronic annotation

Associated genes (1):
- Clp1 (cleavage factor polyribonucleotide kinase subunit 1): implicated via orthology, IEA based on CLP1 (Hsa), Clp1 (Mmu), cbc (Dme)
